GO term: siRNA processing
Species: Gallus gallus
Database: Gene Ontology annotations
Description: A process leading to the generation of a functional small interfering RNA (siRNA). Includes the cleavage of double-stranded RNA to form small interfering RNA molecules (siRNAs) of 21-23 nucleotides. May also include amplification of the siRNA by RNA-directed RNA polymerase.
Identifier: GO:0030422
Synonyms: chromatin silencing by small RNA, production of guide RNAs; chromatin silencing by small RNA, production of siRNA; production of guide RNAs involved in chromatin silencing by small RNA; production of guide RNAs involved in RNA interference; production of siRNA involved in chromatin silencing by small RNA; production of siRNA involved in post-transcriptional gene silencing by RNA
Parent terms: is a regulatory ncRNA processing
Aspect: biological process
Evidence codes: IBA biological aspect of ancestor; IEA electronic annotation; ISS sequence or structural similarity

Genes annotated directly (6):
- DICER1 (dicer 1, ribonuclease III): involved in, IEA; IBA; ISS
- HENMT1 (HEN methyltransferase 1): involved in, IBA
- TARBP2 (TARBP2, RISC loading complex RNA binding subunit): involved in, IBA; IEA
- TERT (telomerase reverse transcriptase): involved in, IEA
- TSN (translin): involved in, IEA; ISS
- TSNAX (translin associated factor X): involved in, IEA
